hyalurononglucosaminidase activity
Homo sapiens, Harmonizome dataset GO Molecular Function Annotations 2023

Catalysis of the random hydrolysis of (1->4) linkages between N-acetyl-beta-D-glucosamine and D-glucuronate residues in hyaluronate. (Gene Ontology, GO_0004415)

Link: http://amigo.geneontology.org/amigo/term/GO:0004415
Set type: molecular function
Association: gene-molecular function associations from curated gene annotations
Measurement: association by literature curation

Genes (7):
- CEMIP (cell migration inducing hyaluronidase 1)
- CEMIP2 (cell migration inducing hyaluronidase 2)
- HYAL1 (hyaluronidase 1)
- HYAL2 (hyaluronidase 2)
- HYAL4 (hyaluronidase 4)
- OGA (O-GlcNAcase)
- SPAM1 (sperm adhesion molecule 1)
